Golgi medial cisterna membrane
Canis lupus familiaris, Gene Ontology annotations

The lipid bilayer surrounding any of the thin, flattened compartments that form the medial portion of the Golgi complex.

Identifier: GO:1990675
Synonyms: Golgi apparatus medial cisterna membrane; medial-Golgi cisterna membrane
Parent terms: is a Golgi cisterna membrane; part of Golgi medial cisterna
Aspect: cellular component
Evidence codes: IEA electronic annotation

Genes annotated directly (1):
- ST3GAL1 (ST3 beta-galactoside alpha-2,3-sialyltransferase 1): located in, IEA
